Organism: Homo sapiens
Source: Harmonizome dataset GO Biological Process Annotations
Set type: biological process
Association: gene-biological process associations from curated gene annotations
Measurement: association by literature curation

Genes (10):
- CTNNB1 (catenin beta 1)
- WNT3A (Wnt family member 3A)
- NANOG (Nanog homeobox)
- SMAD1 (SMAD family member 1)
- PAF1 (PAF1 component of Paf1/RNA polymerase II complex)
- FOXC2 (forkhead box C2)
- CDC73 (cell division cycle 73)
- CTR9 (CTR9 component of Paf1/RNA polymerase II complex)
- LEO1 (LEO1 component of Paf1/RNA polymerase II complex)
- RTF1 (RTF1 homolog, Paf1/RNA polymerase II complex component)

Gene set: cell fate commitment involved in formation of primary germ layer
The commitment of cells to specific cell fates of the endoderm, ectoderm, or mesoderm as a part of gastrulation. (Gene Ontology, GO_0060795)
Link: http://amigo.geneontology.org/amigo/term/GO:0060795
